Organism: Mus musculus (genes given as human orthologs)
Source: Harmonizome dataset Allen Brain Atlas Adult Mouse Brain Tissue Gene Expression Profiles
Set type: tissue
Association: gene-tissue associations by differential expression of gene across tissues
Measurement: gene expression by in situ hybridization

High expression (577):
NEXN, ATP2B2, ATP1A1, LY6E, RTN1, BRSK2, PCNX2, DTWD1, VPS8, METTL13, AFAP1L1, CCNG1, LASP1, ABCD2, DCBLD2, STUB1, AP4S1, NETO2, TTC7A, JDP2, PUDP, TMEM215, MAST3, PRELID2, UTP25,
GSC2, CHIT1, CIRBP, BORCS6, NANOS2, TRMT61A, COMMD4, SPIRE1, PDGFA, ACTR1B, LTB, ZNF317, EPOP, BUD13, LRRC57, ZNF226, KCNH7, XTBD1, SHPK, SCN1B, ZMAT5, SLC4A11, FAM110D, DPP8, PAOX,
ZNF382, DUSP29, FAT3, ADAMTS9, FBXO48, BRSK1, EID2, KCNH5, ADAM33, CACTIN, SLPI, ZBED3, C10orf62, GRPR, GPR158, SPPL2C, POLL, MAPK10, SDR42E1, ZDHHC2, PCSK9, KATNAL1, STRBP, QTMAN, ZNF236,
PEX16, FGFR1OP2, HDAC4, DRP2, FAT1, WSB2, MYOF, RORB, FYRD1, ERICH6, MICAL1, CCHCR1, ADAMTS8, SORT1, KRT77, EFHD2, CHRND, PRPF40B, TMEM42, LENG9, G2E3, RAD18, LKAAEAR1, SLC30A7, GASK1B,
RNF166, MMADHC, MERTK, MYO9B, CELA2A, PIR, CBX6, POP5, ARL8B, DGKE, PPFIA3, DPPA5, CATSPERZ, CUX2, GABRG2, BRINP1, H2BC7, RUFY4, PSRC1, AGK, C12orf71, EMC4, PAK5, PRKAG1, ACO1,
KDM7A, TSEN34, TMEM14A, TBC1D20, WDR12, C8G, SLC30A4, VMP1, TRAK2, SNF8, ADRA1D, TYROBP, PPP1R21, RIMS1, NDFIP2, GCC1, PDC, GGT6, HCFC2, KIAA1549L, YPEL3, BET1L, SDK1, HR, FSTL4,
POLR3A, TRPM6, FBXO27, SPHK2, CDK6, PDE8B, AOPEP, BRIP1, KLK5, LRRC56, C11orf87, PLXND1, TVP23B, ATG4C, FBXL3, CD3E, IRX6, CLSPN, RHOBTB2, DNASE2B, CLEC7A, SYTL2, ZCCHC3, PPM1L, C2orf69,
SERTAD3, MEX3A, MYLK3, LMTK2, UNC50, ENTPD5, BCL7C, IER5L, PPP2R2C, LOC101928220, RNF224, NOTCH1, PIP5K1C, SOAT2, FBXO34, FGL1, NAPA, TRIM45, NQO1, LARP1, OR56A3, CIT, TMEM256, EXT2, LACTB,
RBKS, CACNB4, CEP55, KCNJ3, ARHGEF25, HERPUD1, CEP20, ARC, LNPK, DISC1, LAMB3, IPO7, AGER, HAO2, ORC6, CYRIB, PABPN1L, KCNS2, HS6ST3, SRR, ADCY2, SNAP25, ITPA, PCDHB4, GPCPD1,
RTL1, MLLT3, CASP7, POLR2K, KCNMB3, RPL7L1, KCNT2, ABCB6, HSD17B14, BHLHE40, HECW2, TMEM221, NCBP2, ATOH8, SIDT1, RTN4, PPP3CA, NAA16, HDDC3, DNM1L, RPAP3, PLCXD2, CCL21, MBNL2, JAGN1,
ZBTB45, NRN1, KCTD11, SYP, FNTB, MTPN, LOC100129361, MED10, DUSP3, SPATS2L, APBA2, SELENOK, GPATCH1, BMP1, SUGCT, RAB7A, BOLA1, ZFAND4, FOXD2, CSTA, SLC2A13, INSIG2, SYT14, TMEM98, SERTAD2,
METTL3, PTN, GCA, ARFGAP3, CCDC9, PRADC1, CDC26, FBXO42, SMTNL1, TMPRSS11E, TRIO, SACK1G, SLC39A8, TRIM26, TMPRSS7, TMEM88, TNFRSF11A, MAT2B, SLC25A44, CASZ1, AGA, CDH12, ASPSCR1, TMEM132D, NFATC4,
PIK3R5, DDX19A, ARL6IP5, TM9SF3, SSMEM1, WDR33, ADD2, UBE2G1, RNF146, C9orf50, ELL2, GAL3ST4, OR10P1, LRP11, PPM1K, IL1RAPL2, CCDC81, GLYCTK, MEDAG, CD3D, PROKR1, SORCS1, GABRA1, OXSM, NPHP4,
CXXC5, NIBAN1, PTEN, DPY19L1, PAK1, HGF, CCKBR, ESPNL, PEX11G, GAS2L3, DHX16, SNX12, ZRANB3, ADAD1, USP10, CSF3R, SLC10A7, ZFR2, CCNT1, PHRF1, OVOS2P, LAMP5, FGD2, PDLIM7, CZIB,
TNPO2, MNX1, ARL15, SQOR, CHMP1A, MYRIP, REN, LINGO1, THNSL2, CFAP276, BEND7, ST14, TNFSF15, PIP4K2A, COQ9, KIF16B, EPB42, CTPS2, HMGCL, SLC12A9, R3HDM1, NAGK, KLHDC1, NEURL4, CUEDC1,
FPGT, PPIF, LPCAT4, PSMD8, SCUBE1, MRAS, VPS72, DNASE1L1, TSPAN5, ALAS2, PAICS, FBXO16, MYO18A, CEBPD, ATP6V1G2, NET1, SATB2, TMC1, UVRAG, HOXD13, GKN1, EYA4, BAG5, HOXB2, PRSS33,
GAPDHS, SLC14A2, SOX30, ULBP1, RAD52, B2M, FAM171A2, NNMT, CHMP7, E2F7, GNG10, PGLYRP3, DPCD, ERCC1, NOTCH4, BNIP3, RETREG2, FANCD2OS, HOXA7, SLITRK5, OPN1SW, SPIB, FANCG, DKC1, BAG4,
CCNG2, KCNB1, WASHC5, RAB6A, CCDC166, YEATS4, CLPS, CENPH, RUNX3, SLC10A2, ZNF281, KALRN, MAN1C1, LRRIQ1, LGI1, LNX1, PDCD10, CACNB3, SSU72, MEAF6, ST6GALNAC6, FMO5, ACTG2, PAMR1, FAM3C,
SPAG9, SNRPN, ANKRD33B, RAB1A, LIN7B, SGTB, DPP3, ARPP19, PHF24, ZBTB22, WWC2, PIGK, ADCK1, CRK, EXTL3, ZNF777, CRYGB, ST6GAL2, ADAP1, POMK, OTOR, VSTM2B, TTLL11, SPATA31F1, PDZK1IP1,
SAFB, FUT1, MPIG6B, EPB41L2, KCNK2, WFDC5, DEF6, MDH1, MTFR1L, PRRG3, HSD11B1, GJB4, MAP4K1, DDX27, DSN1, SORL1, CREB3L4, TWIST1, TRIM71, KLF10, RAMAC, MLIP, HAGH, STAP1, THBS4,
SPC24, PKDREJ, CD8A, COL19A1, ZDHHC12, MRPL40, BRD7, PITPNM2, PXMP2, SERPINB4, DPY30, ZP1, WASF2, MSH4, OTOS, LMBRD2, NLRP4, HTRA3, SNX18, ANKRD26, ACOT4, TMEM255B, ADAM18, ARHGAP32, PPME1,
PDP1, ARL5C, STARD3, UCHL5, POLR3C, KLF14, RLN1, LDLRAD4, DACT2, HOXD12, CCR9, MON1B, ATF1, TIMM17B, COCH, GMIP, IFRD1, IL17RA, AKIRIN1, CCAR2, VPS54, NOL4, DSC3, SERTAD1, OPCML,
CFAP74, CCDC117, MRPL48, FADD, METTL23, FBXO43, ARHGEF7, ZC3H6, SEL1L3, NECTIN3, STX1A, HPGDS, CFI, KIFBP, PGBD1, ITGB3, SYNPO2L, STAG3, ZNF366, FOXRED2, ZDHHC8, PLAUR, PTPRJ, RMND5B, OR11H6,
PPP1R35, RNF214

Low expression (645):
BAIAP3, CYP3A7, CLRN3, CD200R1, SHD, JARID2, FHL1, NFIL3, TEX11, OCSTAMP, MSS51, CDKN1A, PTGES3L, SNX4, FAM89B, CCDC106, JUNB, NR4A2, PELO, MOGAT1, ACTN2, UBQLNL, G3BP1, FOS, HLA-DQA1,
HIGD1A, VEGFD, SLC13A3, GPX7, PJVK, SYTL3, CLU, SPRR3, DNAJC19, JUN, NT5E, RPUSD4, TMUB1, CCDC47, MMP15, LEO1, MASP2, CALHM4, CLDN12, GZMK, S100A16, NAB2, STYXL2, ODF2L, SPARC,
IL18RAP, PPP4C, MFSD2A, POC1B, CD69, GPR22, SSBP1, ALPG, ASB10, MGMT, PLEK2, GABARAP, TMEM184B, SKIDA1, TMEM253, MAPK3, USP9X, ASB6, RGS3, ANKRD10, AQP4, TMEM14C, KCND3, AK8, SLC25A3,
FCHSD2, SLC35B2, PRRX2, OR1M1, GPT2, ZNF263, SMPD2, NEK5, CAMK2D, AWAT2, BTG1, FABP12, RASA1, SHISAL1, CYB561D2, ZIC5, NDN, ARRDC1, NOTCH3, KLK3, ADCY5, OR13A1, CD81, UNG, ODAD4,
VIL1, AIDA, MEP1B, FAM184A, SASS6, OTOP1, NDRG2, PPP2R2B, FZD8, ZXDC, TRIM56, PRKN, NOL7, MT-ND3, TMX1, SMTN, TAFA4, CMTM8, PADI2, MYL12B, RPS15A, BSG, IQCF5, RHOF, PRMT2,
PIGT, LHFPL3, SLC25A41, ARL10, WDR31, IL17RC, UCP2, FGFR1, IL4, MOB3B, HSPB8, RAI14, NNAT, GADD45G, GALNT17, TULP4, AHCYL2, PABPC4, MICALL2, TRIP4, DPAGT1, FANK1, MLC1, MAP3K20, METTL21C,
CD247, DAAM2, UFC1, SLC5A3, ANO6, ITGB5, MFNG, PRSS42P, EXOC6, KCNE3, MKI67, AMIGO2, RPAIN, CAPN9, UBE3A, SLC5A2, DOCK6, SLC2A1, SLC11A2, CYTH4, FPGS, TPPP3, FBXO17, AGTRAP, C19orf38,
CDKN2C, GABRP, HTR2C, VAV1, PLD2, LILRB4, DET1, OR1I1, PAK2, KRT81, HDGF, CBX5, DGAT1, TSPO, IL17RB, CACUL1, ELOF1, BLOC1S4, TMEM176A, CRLF2, FBXO36, PCDHB1, FADS1, RNASET2, PARVG,
C2orf42, CACNB2, SBK3, FAM162B, PRKAG3, AFP, NKIRAS2, SLA2, STPG4, DMWD, CHD7, MTR, KCTD4, SLC39A12, WWTR1, FBXL4, TMBIM1, VAT1L, GNG11, ADCYAP1R1, ADHFE1, GLI3, ERLIN1, TUBE1, CDC73,
ZNG1A, SPATA22, RMDN2, PDLIM2, BLCAP, GET1, SUV39H2, SUN3, AMACR, QKI, WSCD1, RWDD2B, GLUL, RPS24, SLC25A24, GJA1, PLEKHB2, SCARA5, KMT2A, CD320, LEP, PRR18, CHST2, DPYSL3, POLR2M,
ATP1A2, ZNF778, FLNA, FADS2, ANXA2, TUBB3, CHORDC1, MC3R, MKRN1, GNAT1, GFRA1, GLIPR2, PROP1, ACADM, CD248, KCNK13, RIMKLB, WSB1, ARL14, VPS50, NDC1, MUM1, HNRNPD, SEC61G, CLDN4,
RPL3L, PPP2R5D, SFT2D2, CLN6, C1QL2, VPS35L, CTNNB1, NTS, STX16, DNLZ, COL6A1, PLA2G1B, SBNO2, ZCCHC7, RPS7, FSTL1, HDC, NICN1, INSL5, HGH1, MTM1, SNTB1, CBX3, MBOAT1, MFSD6L,
SRGAP1, ADCY4, AAR2, TMEM106C, NAGA, FAP, ACTR5, GRAMD1A, JUP, TSHB, PDE9A, MTRR, TH, EXOSC3, CR2, MAP7D3, VIM, WBP4, FCGR2A, ORC5, NFU1, PNKP, NUP37, GLRX2, HADH,
ARHGAP36, MARF1, COPG2, PCBP3, RPN2, REPS1, DKK4, EZH1, RGS16, MMP2, MEIOB, SLC6A11, TM9SF4, SLC2A4, STAT3, CMBL, LRIG1, TMEM163, THUMPD1, STYXL1, ID4, SERPING1, ITGA3, APEH, GPATCH11,
AGPAT4, SMOC1, RNASE4, DCN, ACSM4, ADCY3, SLC18A1, SELENOV, SC5D, ECH1, BCS1L, GLRA2, TNIP3, SIRAL2, PLXDC2, PTTG1IP, ZNF217, MTNAP1, POFUT2, CHRM5, CD74, USP21, SCARB1, AXIN1, CREB3L1,
AKNA, C1orf52, GRK2, GPC6, UNC119, INTS4, CACNG5, ETV6, DHRS1, GSTP1, TBKBP1, TSPAN8, DRC11, PCYT2, PENK, NAGLU, UQCRC1, ZCCHC12, NEO1, LYPD1, SERPINF1, HEPACAM2, NRSN2, IGF2, LDLR,
IFI44L, SNX20, TUBG2, GNAI2, CD200, HOOK3, NXNL2, TRIM24, IL13RA1, WDR6, VWCE, TDRD3, GLRA3, RAN, GHR, SLC5A11, ODF4, CLEC14A, GFAP, PAIP2, TXNRD1, PIK3R3, WNT2B, LANCL1, UBE2L3,
SEMA6D, ATP1B2, CLPTM1L, FANCE, SAMD14, HPCAL1, SURF4, CDKL4, CDKAL1, ZFP90, ID3, ATP11A, ATP11C, EFEMP2, FRRS1, UBALD1, SLC25A12, NECAB2, ATE1, SPINT2, PLA2G12A, GLUD1, SLC29A1, KYAT1, RAB32,
TYR, MRPL20, DOCK11, NSD2, TCF7L2, RAB13, CFAP161, IZUMO1R, PKIG, TMCC3, RBM6, APOOL, N4BP2, ERVFRD-1, C1orf50, CYP2E1, CABP4, ABAT, SYAP1, RBPJL, TTK, RPL14, EXOC3L2, CCL22, UBE2V2,
BEX3, INTS8, SLC26A11, RAC3, STRA13, OR2T1, NID1, GPN3, BET1, STAT1, VCL, HCRTR1, WEE2, MSX1, DRG1, HOPX, DCLK2, IZUMO3, TJP3, PLXNB2, KCNE4, HMGA1, RFTN1, CEP41, CYP26B1,
RNF170, NDNF, SPINK8, AAMP, HS6ST2, SOD3, CCDC77, NAA30, GPRC5B, SLC22A12, SLC25A22, AMY2B, COL6A2, MOGAT2, BCAN, SPMAP2L, GTPBP10, STAMBPL1, DONSON, PAIP2B, ATP5PF, NIPSNAP2, GPHA2, WDR35, CLIC6,
NPHP3, CDS2, ZNF444, CHST11, ARMH3, NHSL1, SLC7A5, SLC44A4, UROS, CCKAR, AGTR2, RRP1B, ODAD1, MIMS1, WNT7A, TFPI, RNF13, MAGEA11, KLF2, ELMO1, HORMAD1, SAMHD1, SLC12A8, PHKB, PUM3,
IMMP2L, D2HGDH, MARCKSL1, ICMT, SLC6A19, SFPQ, FOXP4, NACA, RPS17, CHAF1A, DNAJC11, OR4C3, RBPMS, FREY1, CSK, PACS2, C19orf47, DYRK1A, STARD4, KIAA0040, MSMO1, LONP2, AP2M1, VPREB3, ZBTB7B,
NDRG1, LY6G6D, PUF60, AFF4, FOXR1, SYT10, DECR1, APP, IL31RA, PNRC1, ENDOD1, GRM1, LYZ, SLC34A1, SLCO3A1, EIF5, AEBP1, AXL, USP50, PRDX1, MRPS7, NR4A3, RASSF1, TOR1B, ECE2,
CCR6, HBEGF, GEMIN4, GPR171, GPR37L1, RAB8A, RNF128, BRWD1, TRIM25, ZBTB20, ISYNA1, SCAND1, TAF13, CDKN2B, UBN2, TCF7L1, MS4A3, SLAIN2, ZMIZ1, POLK, HDAC11, SIL1, APOBEC3B, P4HTM, GRIK2,
PCDH17, PLA2G7, MCM6, MIEF2, LRP1B, USP24, HDAC6, CD44, NT5C3A, SOX10, MROH7, KIRREL2, INO80D, ST7, OR51A7, SULT2B1, NKAIN2, MAG, RAD17, MCPH1

Gene set: Primary somatosensory area, mouth, layer 5
